Organism: Danio rerio
Source: Gene Ontology annotations
Aspect: biological process
Evidence codes: IBA biological aspect of ancestor

Genes annotated directly (1):
- colec12 (collectin subfamily member 12): involved in, IBA

Further genes annotated to more specific terms (1):
scarb1

GO term: phagocytosis, recognition
The initial step in phagocytosis involving adhesion to bacteria, immune complexes and other particulate matter, or an apoptotic cell and based on recognition of factors such as bacterial cell wall components, opsonins like complement and antibody or protein receptors and lipids like phosphatidyl serine, and leading to intracellular signaling in the phagocytosing cell.
Identifier: GO:0006910
Synonyms: recognition of phagocytosed substance by phagocytic cell
Parent terms: is a cell recognition; part of phagocytosis
Child terms with annotated genes: recognition of apoptotic cell (1)
